GO term: methylarsonate reductase activity
Species: Sus scrofa
Database: Gene Ontology annotations
Description: Catalysis of the reaction: 2 glutathione + H+ + methylarsonate = glutathione disulfide + H2O + methylarsonous acid.
Identifier: GO:0050610
Parent terms: is a oxidoreductase activity, acting on phosphorus or arsenic in donors, disulfide as acceptor
Aspect: molecular function
Evidence codes: IEA electronic annotation

Genes annotated directly (3):
- A0A8W4FJQ9: enables, IEA
- GSTO1 (glutathione S-transferase omega 1): enables, IEA
- GSTO2 (glutathione S-transferase omega 2): enables, IEA
